Organism: Homo sapiens
Source: Enrichr library GTEx Tissues V8 2023
Set type: genes expressed above or below average in a tissue or tissue sample
Resource: https://gtexportal.org/home/

Up-regulated or higher (100):
- SCX (scleraxis bHLH transcription factor)
- MSANTD2 (Myb/SANT DNA binding domain containing 2)
- HEMK1 (HemK methyltransferase 1, mitochondrial release factors N(5)-glutamine)
- FLT4 (fms related receptor tyrosine kinase 4)
- SLC25A29 (solute carrier family 25 member 29)
- COL4A3 (collagen type IV alpha 3 chain)
- PLEKHH1 (pleckstrin homology, MyTH4 and FERM domain containing H1)
- CRYGN (crystallin gamma N)
- FSCN2 (fascin actin-bundling protein 2, retinal)
- ZNF486 (zinc finger protein 486)
- PKHD1L1 (PKHD1 like 1)
- C16orf89 (chromosome 16 open reading frame 89)
- TLE6 (TLE family member 6, subcortical maternal complex member)
- SLC26A4 (solute carrier family 26 member 4)
- LRRC75B (leucine rich repeat containing 75B)
- PBX4 (PBX homeobox 4)
- WDR86 (WD repeat domain 86)
- HIRA (histone cell cycle regulator)
- WDR72 (WD repeat domain 72)
- TSHR (thyroid stimulating hormone receptor)
- ADM2 (adrenomedullin 2)
- ABCA13 (ATP binding cassette subfamily A member 13)
- TBL1Y (transducin beta like 1 Y-linked)
- ABHD11 (abhydrolase domain containing 11)
- INPP5J (inositol polyphosphate-5-phosphatase J)
- IFT140 (intraflagellar transport 140)
- SLC16A11 (solute carrier family 16 member 11)
- RCBTB1 (RCC1 and BTB domain containing protein 1)
- PPP1R13B (protein phosphatase 1 regulatory subunit 13B)
- SALL4 (spalt like transcription factor 4)
- PLA2G6 (phospholipase A2 group VI)
- KCNJ16 (potassium inwardly rectifying channel subfamily J member 16)
- TFF3 (trefoil factor 3)
- NKX2-1 (NK2 homeobox 1)
- RGL3 (ral guanine nucleotide dissociation stimulator like 3)
- NEK8 (NIMA related kinase 8)
- TMEM234 (transmembrane protein 234)
- IL15 (interleukin 15)
- MT1F (metallothionein 1F)
- RASSF4 (Ras association domain family member 4)
- LIPG (lipase G, endothelial type)
- PRTG (protogenin)
- LRP2 (LDL receptor related protein 2)
- MNMIP1 (manchette microtubule inner protein 1)
- GOLGA8B (golgin A8 family member B)
- HOOK3 (hook microtubule tethering protein 3)
- CRABP1 (cellular retinoic acid binding protein 1)
- SLC26A7 (solute carrier family 26 member 7)
- UTS2R (urotensin 2 receptor)
- LCN12 (lipocalin 12)
- OR2A1 (olfactory receptor family 2 subfamily A member 1)
- GOLGA8R (golgin A8 family member R)
- SLC4A5 (solute carrier family 4 member 5)
- FGFRL1 (fibroblast growth factor receptor like 1)
- PABPC1L (poly(A) binding protein cytoplasmic 1 like)
- AFAP1L2 (actin filament associated protein 1 like 2)
- SLC5A8 (solute carrier family 5 member 8)
- FOXE1 (forkhead box E1)
- PLA2R1 (phospholipase A2 receptor 1)
- IYD (iodotyrosine deiodinase)
- MROH1 (maestro heat like repeat family member 1)
- DUOX2 (dual oxidase 2)
- GLCCI1 (glucocorticoid induced 1)
- ZMAT1 (zinc finger matrin-type 1)
- GOLGA8A (golgin A8 family member A)
- ARHGAP8 (Rho GTPase activating protein 8)
- FREM2 (FRAS1 related extracellular matrix 2)
- GRK1 (G protein-coupled receptor kinase 1)
- IVD (isovaleryl-CoA dehydrogenase)
- SLC12A8 (solute carrier family 12 member 8)
- EPOR (erythropoietin receptor)
- SHISA2 (shisa family member 2)
- PCED1A (PC-esterase domain containing 1A)
- PAX8 (paired box 8)
- ZBED2 (zinc finger BED-type containing 2)
- RTN4RL2 (reticulon 4 receptor like 2)
- BMP8A (bone morphogenetic protein 8a)
- TCERG1L (transcription elongation regulator 1 like)
- PDE8B (phosphodiesterase 8B)
- KCNC3 (potassium voltage-gated channel subfamily C member 3)
- ATP13A4 (ATPase 13A4)
- ZNF90 (zinc finger protein 90)
- HHEX (hematopoietically expressed homeobox)
- TMEM243 (transmembrane protein 243)
- RHPN1 (rhophilin Rho GTPase binding protein 1)
- COL23A1 (collagen type XXIII alpha 1 chain)
- PKNOX1 (PBX/knotted 1 homeobox 1)
- TG (thyroglobulin)
- CCL21 (C-C motif chemokine ligand 21)
- RECQL5 (RecQ like helicase 5)
- KLHL14 (kelch like family member 14)
- ZNF804B (zinc finger protein 804B)
- KATNAL2 (katanin catalytic subunit A1 like 2)
- DAPK2 (death associated protein kinase 2)
- EFCAB13 (EF-hand calcium binding domain 13)
- MPPED2 (metallophosphoesterase domain containing 2)
- CYTH2 (cytohesin 2)
- AMELY (amelogenin Y-linked)
- EXOC3L2 (exocyst complex component 3 like 2)
- ZNF114 (zinc finger protein 114)

Gene list: Thyroid Male 70-79
